GO term: UDP-N-acetylglucosamine transmembrane transporter activity
Species: Candida albicans SC5314
Database: Gene Ontology annotations
Description: Enables the transfer of a UDP-N-acetylglucosamine from one side of a membrane to the other. N-acetylglucosamine is a substance composed of N-acetylglucosamine, a common structural unit of oligosaccharides, in glycosidic linkage with uridine diphosphate.
Identifier: GO:0005462
Parent terms: is a pyrimidine nucleotide-sugar transmembrane transporter activity
Aspect: molecular function
Evidence codes: IBA biological aspect of ancestor

Genes annotated directly (1):
- YEA4 (Yea4p): enables, IBA
